Organism: Homo sapiens
Source: Harmonizome dataset Allen Brain Atlas Prenatal Human Brain Tissue Gene Expression Profiles
Set type: tissue
Association: gene-tissue associations by differential expression of gene across tissues
Measurement: gene expression by microarray

High expression (1642):
NLRP1, RAB4B, RABEP2, OR2T2, CLDN15, GAA, TMUB2, MAST3, PGLYRP4, MEN1, PCYT1A, GZMH, INPP5K, WDR25, CAPNS2, TMLHE, SPATA19, ZNF696, LYPD5, PRDM4, FAM131B, SH3BP5L, CLVS1, CSNK1A1P1, FAM187B,
ACTBL2, TCF25, SNX19, SNAPC2, TRUB2, AP3M2, JMJD4, SETMAR, PES1, STK11IP, RPL13P5, WDR48, C11orf21, ADCYAP1R1, MON1A, SIX5, IFFO1, ENDOG, UBE2L6, CSTPP1, EIF6, COQ4, EXOC3L1, ZNF329, PFKL,
MUM1, CRLF2, CASTOR3P, ACTRT1, SETD4, CSPG4P2Y, SLC39A2, LOC729859, TCAF2, PLEKHG7, FASTKD4, MARK4, GPR161, NDUFV1, PRR3, ARL17B, FIZ1, FRMD8, MSGN1, LOC649305, POLE, TREML1, SHKBP1, PPP1CA, ARFGAP2,
USP11, P2RY6, ZMAT5, MOSPD3, ARHGEF7, CTU2, KTI12, FAM53A, LOC100288893, ATAD3A, LMBR1L, SARS2, CPTP, DIP2C, SLC66A2, HM13, GNAZ, CLDN1, TSSK2, PPA2, APCS, TOP6BL, NFYC-AS1, DUSP4, AACS,
WDR86, KREMEN1, FEM1B, ZNF814, KCTD5, SPDYE2B, CIAO3, ZBTB17, MON1B, G6PD, NR1H2, GPS1, SGTA, MLST8, HDLBP, ZC3H10, TBC1D22B, CDIPT, SEMA3G, PTCD1, MAP1S, SAFB, NOP14-AS1, LYSMD4, DDX49,
UBQLN4, PGBDF, AOC4P, LCNL1, AAR2, HAND2, CTTN, TTYH3, MRPS2, PALM, SIRT7, MUC12, TRHR, MAPK3, LOC100128816, AKR1B10P1, MED25, MAP2K2, POLR3C, SCGB2B2, LDB1, OR1A2, PRH2, DHRS1, MAPK11,
TMPRSS11E, IP6K2, LOC391334, PDP2, ZNF324B, CTU1, LOC645181, PSMD2, SLC52A2, TET2, UBL7, NKIRAS2, RMC1, NRBP1, SPI1, KISS1R, ATP2A1, CPNE1, TMPRSS4, POLR2J2, TEX261, DGAT1, SLX4, GAPDH, STK11,
BLTP2, MANEAL, PELI1, NOC4L, FKBPL, TEPSIN, CPA6, TKT, NFATC4, PGLS, CCNJ, TUFM, CCDC78, FZD4, VPS4A, ZNF687, ATCAY, FBXW5, PRPF4, PCDH11X, LOC283588, BYSL, LYLDT1, FAM217B, CENPBD2P,
FAM225B, SART1, PMM2, ZNF358, SYNDIG1, ZNF44, SLC17A9, GDPGP1, VSTM2L, WDR74, PPP5C, SPSB3, KLHL17, POLR2E, IL7, BAX, CCDC71, LGALS12, SPRR2D, DDI2, TOMM40, RUBCN, LMAN2L, BIN3, KLHL26,
MPV17L2, STYXL1, RB1, NKX2-6, OR52B6, SLC25A11, ELOF1, LINC00654, CYBC1, RLN3, PIAS4, IFNL1, LINC01556, WDR45, BRF2, RNF5, INTS12, ZNF407-AS1, CREB3, SHISA5, AUP1, IDE, PGBD2, TMEM222, TTLL1,
DCAF15, TTC4, FLJ38668, SLC25A34, EBP, PPP1R11, MTFR1, NUDCD3, SH2B2, PART1, GLRA2, EXTL3, RNPS1, MGC34800, PCYT2, IRGC, NDST1, OXSR1, ZNF74, FRK, DMRTC1, PTOV1, ALOX15B, QNG1, EHD1,
HCN3, ARHGDIA, RTP2, PPP1R8, CYB5B, ANKRD39, DAB1, TUBBP6, MAFK, SDF2, TPRN, LRRTM2, KCNK6, ACTR1A, PFN1P2, CASP8, PNKP, ARID1B, IGLON5, LBH, RIOK1, TUBB3, ERCC2, SEMA3F, BHLHA15,
PEX11G, ACD, SAC3D1, ECH1, BABAM1, ZNF833P, NDUFAF3, CYP7A1, TUBB2B, ABHD17AP3, MARCKSL1, GTF2E2, FTSJ1, KCNK9, ZFPL1, PGS1, EFNA3, UBE2Q1, TRIM68, HIP1R, CASQ2, NFX1, ZNF580, FLAD1, CLDN20,
IL24, FAM201B, SH3BP2, MTCP1, SCAMP5, NDUFV3, PLPP6, SCAND1, LOC339352, ISG20L2, NDUFS7, SPATC1L, YIPF3, KCNJ15, PHKG2, CIAPIN1, RAB5C, HSD17B3, NTRK3, MTX1, PROM2, RABL2A, EIF3C, ZFP64, FERD3L,
URM1, MFHAS1, PAPLN, GPR31, CD300C, LOC393078, EDN2, CS, MASP2, ACTG1P4, METTL24, CAMKK2, LHX3, COPE, RHOT2, PHETA2, LOC100131510, LINC01003, SDHAF1, LINC02210, SNED1, RNF25, RIPOR1, TSKU, MAP3K3,
ADRM1, GIT1, PTDSS2, ROGDI, LOC407835, CARM1, CHRND, MED19, PDCD4-AS1, OR13C8, C12orf43, FCAMR, AJM1, VPS26B, GTF2F1, TRPC4AP, RAB3D, KRT33A, HARS1, DNM1P35, DUSP13B, BRD8, LINC01102, ZNF837, CCDC117,
YJU2B, BHLHE23, AGXT, CAMK1G, LOC100130700, LINC00999, KLHDC3, HOXB9, ERAL1, INTS5, ESPN, CFL1, C19orf53, TBC1D10B, CAMKK1, KRT38, P2RY4, KCTD11, LOC100418883, LOC284412, MRPL4, SYNGAP1, THAP4, AKR1A1, MRPS27,
RMI1, BRMS1, JPX, HDAC11, TMEM203, RBM42, U2AF2, ACVR1B, COX15, OR52H1, LOC646670, USP10, MAPK8IP1, B3GAT1, TMX2, GABRA3, GOLGA2P7, SHLD2, TRABD, DAXX, MED13, PPIP5K1, MIR205HG, RPLP2, SRPRB,
TCEAL4, IDO2, BAZ1B, CTNNBL1, MTCL3, OR2A14, TBC1D10C, C8orf82, GPR25, TRIM11, LOC619427, SNRNP70, MYBPHL, FAM50A, NFKBIE, DNASE1L2, SCD, ESS2, TFIP11, R3HDM2, LOC171391, SMS, MYOD1, GPAA1, SLC31A2,
LYPLA2, YDJC, PTGES2, LOC148709, SSX2B, ABHD17AP4, MIEN1, SCO2, NMRAL1, WIPI2, FOXN1, ICAM4, VIPAS39, DUS2, DCAF11, BCAS3, LOC100134173, UBE2M, PTPN22, VAV2, GNB1, WDCP, LINC00847, DKFZP434A062, BCAS4,
C19orf25, GJA4, CHUK, PRSS23, PIGQ, LIMD2, SF3B4, ZNF69, ZNF771, MAP2K7, LY6D, MCRIP1, SMYD5, CTF1, MRM3, BCL11B, HKDC1, ALAD, INO80E, PLCD3, PNO1, TXN2, PRMT7, NUP188, ZP2,
ISLR, RHNO1, AKT2, B4GALT7, ADAD2, RAD51D, TAGLN, MAMDC4, PKN1, ARPC5, EMID1, SEMA4A, LINC00313, ZNF440, LOC400099, BAD, SPMAP1, YIPF1, MARS2, LOC100132249, IRF8, CEBPE, CDK16, TRIM36, MFRP,
DNAJC17, LRRC69, BRAP, OR51G1, MN1, ARHGAP27, BCKDHA, OR2A1, ZNF827, LINC01547, ACTRT2, BICRA, RUSC2, ZNF784, PLEKHO1, CDYL2, KRT39, SMARCC2, EVL, LINC02907, KPTN, PHC1, LSS, ABHD17B, CRIP2,
CSMD2, PA2G4, BCAR1, MIIP, MMACHC, PBX1, KASH5, NPY6RP, TAX1BP3, GRIN2C, APOL5, GDF15, TMSB10, TNPO3, MKS1, TRAPPC3, MAPRE2, LMO4, NPRL3, DHX16, MED8, MTOR, DPP3, PTCHD4, CSNK1E,
PSMD8, B4GALNT1, CHST13, SLC35F6, LOC390760, ACTL8, UBE2MP1, TRAPPC14, LOC440461, SCYL2, LNX2, JPH3, SLC35B1, PGAP3, CCDC120, RNASEK, EHMT2, BCL9L, CDH6, TUBA3D, ECD, BTNL2, LPXN, LINC00315, CCDC169,
MED22, IDH3B, INTS15, KPLCE, NPBWR2, KLF7, CHST10, ZBTB45, LRRC20, MUC21, DOHH, MRPL38, PDGFC, ZMAT2, PRRC2A, LOC643923, LINC00115, FAM171A1, UBE2R2, TRAM2-AS1, NFS1, SLX9, TBX10, ZNF576, ZNF414,
KCNG4, PODN, SCAMP3, GALE, RNF138, ATRIP, ARHGAP33, RBM38, OTUB1, KRT31, GADL1, AIP, VEGFA, CENPBD1P, KLHL18, NKX6-3, PRR13P3, KIAA1755, PDCL3P4, AKNAD1, PHOSPHO1, FRS3, FNDC11, BET1L, VPS28,
BUD23, PDE6G, TRAPPC12, METTL9, KLHL22, ANO4, IL17C, AKR1C4, FEM1A, APH1A, PPP2R3B, EIF2B2, KYAT1, PIK3R6, AP4M1, SGF29, ZNF213, PLPPR3, NUTM2F, LOC645195, KRTAP21-2, PEX10, ACTL6B, OR2A2, PRSS36,
MTHFR, RABL2B, OR10A5, KCNJ14, MYCN, KIF3C, RND3, CYB561D2, COPS7A, SHTN1, LOC729887, COX10, ZNF202, SPDYE2, DCUN1D3, AGPAT4-IT1, DEFB136, LOC646719, PAK4, ERG28, PIGU, DPAGT1, PHETA1, PRDM9, ABCA7,
DNAJB8, SYMPK, IFT172, PGBD5, LIG3, GATB, DAGLB, DUSP3, CLPP, GP6, SBK1, HDAC8, OR10G9, TOLLIP, ORM2, ADIPOR1, CTRL, RAB7A, DCTN1, ABHD17A, PRICKLE3, GGA3, PSME3, TMEM69, AGO1,
HAGH, EOLA1-DT, LOC729652, KLHL34, DHX35, SDHA, NAPA, TMEM185A, EDA, SLC75A1, ACTA2, WDR4, MIOX, NRAS, MYO1H, SPINK7, C11ORF48, CAPN1, CNKSR1, ZNF48, SMDT1, SLC6A9, ARHGDIB, FHL2, PAQR5,
OR13H1, GRAMD1A, SLC25A2, CCDC42, ZNF275, SHPK, MORC2-AS1, EIF4EBP1, ZG16, TWF2, EBI3, KBTBD4, BORCS8-MEF2B, RRP1, RNASE2CP, ADAMTS7P3, RCE1, GPATCH1, MIP, MRPS11, GOLGA1, MFAP3, UCP1, CLN3, NT5M,
DOLK, MXD4, SIN3B, ZFP91, MBD1, POTEM, IMP4, ZBTB7B, CORO1B, TUBA1A, MAGEA12, AKR1B1, UROD, C1orf210, SCARB1, S100A12, CYP2B7P, HILPDA, MAF1, FLJ13744, GJB2, AP2M1, BSND, KHK, CCDC124,
CHRNB2, DDX56, RNF10, SDR39U1, CA1, RIN3, ZSCAN2, MAN2B2, OR4D6, IRF2BPL, PTPN1, DAP, SEC23B, CD320, DSCAM, CISH, ALKBH7, AAMP, LINC00526, KRTAP5-4, C2orf81, ZNF653, SCT, FER1L4, CELF1,
GFOD2, CYP11B2, SPRR2E, VIRMA, VN1R10P, LAGE3, ARF5, FUT8-AS1, NEU2, JUP, WDR47, LCE4A, KRTAP15-1, URAD, LCA5L, GOLGA2P10, UNC13B, PLIN5, OR2V2, GIPC1, RPL9, KIR2DS4, FAM124A, LINC00957, SPATA2,
NDUFB2-AS1, ERVV-1, MRGPRG-AS1, ACKR2, SUGP1, SH3BGRL3, MARS1, AFF3, TMEM94, IRF2BP1, PPME1, LOC100132304, MAP4K1, RFLNA, SIRT4, CHIT1, FCN1, GNB2, ARL14, CATSPER2, ACTG2, CHST12, FAM194C, RPLP0, SPRR2C,
YPEL4, NOL12, KRTAP22-1, ALDH3B2, EXOG, C4BPB, MCAT, BRI3, OR6C74, REXO4, MMAA, LMF1, PRF1, PSG9, EIF5A, MARK3, TMPPE, KAT2A, UBL4A, TAGLN3, TMPRSS7, OR10G7, PSORS1C2, COG8, TRMT61A,
IFNAR2, TNFAIP1, TMEM234, STIM1, P2RY10, ABCD2, ZNF692, DCD, LOC100132261, PRPF40B, PPP1R14B, UFM1, NUBP2, LCN15, DPP9, ADAMTS14, GOLGA2P11, TUBG2, OR5V1, SIAH2, GJA9, LIMCH1, ZNF428, OR51I2, TNFRSF10C,
PRSS21, EPB41L3, HMCES, KRT33B, GGA2, CAPN10, ZNF589, CCDC86, GRINA, OR10J3, ZNRD2, GRAMD2A, PML, ASB12, OR51Q1, GET3, TSC2, RXFP3, WARS1, PIRT, C16orf78, SUPT16H, ZNF37BP, IGSF23, PSMC1P9,
RNF113A, OR2B11, AGAP3, IFRD2, ELAVL3, VARS1, TEKT4P2, TNFRSF11A, RNF170, WBP2, RRN3P1, CRYGN, SLC25A22, USF2, ENSA, MCM3AP-AS1, R3HDML, TAS2R40, FAM174C, OR9G1, NR5A2, MAPKAP1, USP35, METTL3, CYC1,
OR2M1P, FAM193A, AFAP1, BTN2A3P, ZFTRAF1, RTP3, TNIP1, KDM1A, NTMT1, MARCHF9, LY6G5B, KRT13, RRP7A, ENC1, MPND, LOC100129616, CFL1P1, ZNF77, KLK12, F2RL3, CSRP2, ZNF746, RTN3, BRWD3, MRPS12,
SMG7, SMAP2, TFDP1, GOSR2, MVP, INTS1, SIAH3, EARS2, TBC1D17, PRKACA, SYCN, SPRR1B, LOC148413, TRIM16, HARBI1, RCAN1, LOC642661, KAT14, CYTH2, MGRN1, ZNF506, NUDT22, ZNHIT2, YLPM1, CNIH3,
ART5, NPY4R, KLF16, CRACR2A, TARS2, ZBTB48, ZNF468, UBE2G2, MAP3K11, GPR152, EMC10, NCAM1-AS1, NALCN, CCAR2, GAS6, MMS19, TCEAL2, ABCC11, PTGDS, CCDC9, DLG4, RNF5P1, AKAP17A, HACL2, LINC01205,
GRIK5, GPR135, BRSK2, SOCS7, BCL7B, VPREB3, KLF11, FCHO1, ADGRD2, DHX37, CRAT, LOC283788, ACTB, PRRG2, OR4M1, SBF1, DPF1, SLC61A1, DNAH17, PEX14, RNF157, SUPT20HL1, LARS1, ATP1A4, COL23A1,
TCP11L1, NBPF7P, NEDD9, ACAP3, MEIS3, ALKBH2, KLK6, NFKBIB, OR2S2, PGAM5, LOC100130331, RNPEP, VSX2, DDX23, SLC25A42, SIRAL2, KCND1, CLDN11, TEX264, LY6G6F, CAPN3, DDA1, IFT54, CLEC10A, PLPBP,
LOC344967, CHRNA2, ZNRF2, PSMD3, CAP2, AP5Z1, PRMT1, OR8B2, GOLGA7B, BPHL, BAP1, ZNF529, MROH6, CHST11, MIR600HG, LMAN1L, IGFBP2, CASKIN1, WDR6, ZNF507, RPRM, PIGW, CNDP2, MPG, LRRC25,
JOSD2, LRRC14, USE1, WBP1, TMEM144, TWF1, BASP1, IQCF6, IGF2, IL36R, SCNN1G, AP1B1, UIMC1, DCTN3, SF3B5, HIPK2, ZNF81, PMS2, LIN28A, BNIPL, FLACC1, CSNK1G1, LPAL2, PTX4, NAPRT,
RPP21, GJA8, SESN2, FGF4, TMEM92, PHB2, ZDHHC9, RXRB, FOXRED2, POU2F2, SENP3, ITPA, MPPED1, MDH2, UBALD1, DCTN2, SUFU, WDR20, GOLM2, CERS4, BCL7A, MGC2889, ATP5MC1, SLC39A3, MED16,
PCDHB13, RGP1, RHPN2P1, ZNF691, NPBWR1, LOC646513, SNHG17, A1BG, LYPLA2P1, NSFL1C, MLLT11, CIAO2B, PSMD13, IFNA1, BAG6, CCN3, ATF6B, TBKBP1, UBA1, ADAR, TUBB4A, PDCD1, REM2, KCNRG, ABHD16B,
SPRR2A, CIBAR1P2, LMOD3, RAD51B, ZBTB5, DDX47, BPI, POTEKP, SRMS, MACROH2A2, RUVBL2, GREM1, TYSND1, NPFFR1, TNFRSF13C, KLHL15, IDUA, ZCCHC14, BMP15, APOBEC3D, IL17A, TCERG1L, MIPEP, OTOR, BEND5,
PID1, LOC646870, GLIS2, SLC25A1, ZNF197, ARRDC1-AS1, FASN, KIR2DL1, SELENOO, LRRC74BNL, PCOTH, ZNF205-AS1, IGHG4, MOK, TESK1, SRF, RAB11B, CHKB, UBOX5, ARHGAP35, WDR55, VGLL2, SPDYC, TSPAN5, TNNT3,
PDCD11, GLI4, MED29, ADAT1, C1QBP, ZNF331, PLD4, ETV7, SPNS2, LDB2, BRSK1, ME3, ARID3A, KRT34, VPS52, BTBD2, ASB9, NME3, OR51M1, PSMB2, SBK2, MAGEC2, NME6, MAD2L1BP, HR,
PLPPR4, RCN3, DCUN1D4, TBC1D22A-AS1, ACOT7, GSTCD, MRPS7, SOAT2, LBX2, VAPB, LOC100288570, ANO9, LINC00421, TMEM169, PPP4C, MAP3K12, ZNF703, RABEPK, ARHGEF38, LOC338667, BACC1, GDI1, NCBP2AS2, RSAD1, ACP2,
MLF2, RANBP3, GJB1, CSAG3, STK32B, SLC6A13, CRYBB2P1, LOC100272216, DUS3L, AAAS, PLA2G2E, DNAJC18, DND1, USP22, ZNF160, TTI1, TUBB, PMFBP1, SDC3, VWA3A, GDAP1L1, PITPNA, RABIF, ANGEL1, KRT17,
RTL4, REEP6, SCNM1, SPAG4, SLC35A2, CORO1A, CCDC83, ADCY5, HYAL2, RCC1L, SYNE3, DHX38, MARK2, SLC38A7, AVP, PLA2G6, SNIP1, PXMP4, ZNF875, SMARCB1, CACNG5, PDAP1, CD244, GABARAP, RBFOX2,
OR4A15, REG1CP, GCLM, SEC14L1, ZNF622, REC8, NSDHL, PPP1R18, ZNF775, CCKBR, C19orf47, DRC3, TCEA1, PHF12, TIMD4, POLR3D, MAMLD1, CUL7, OR1E1, OR9Q2, CRSP8P, ARPC2, DLGAP4, GPRC5D, STXBP2,
RNF167, SCGB3A2, CCM2, TMEM72, ZDHHC19, ELMOD1, ECSIT, C11orf68, XRN1, EPOP, LINC00574, MAST2, GPR75, UBE2H, TSACC, ZCCHC8, IYD, CUEDC2, SSH2, SLC34A3, DTX3, TUBAP2, RAB3IL1, CADM2, HTRA2,
IRS2, ZNF552, CLMP, PRXL2A, CAPNS1, SLC35G1, C16orf89, LTBP4, ARMH3, WNK4, OR4K2, SETDB1, FGFR4, KMT2B, CNTROB, CAPN13, ZSCAN5B, VTA1, OR6T1, PPP2R1A, ZAR1L, DDX39B, IP6K3, PTPN7, SLC6A10P,
GPHA2, GPSM1, AKR1C3, APOL3, CDK5, QDPR, ACTR3B, RDH13, ADAMTSL5, STARD5, CEP89, TLX1, TUBB7P, STUB1, ZGPAT, SEC61A1, DDX19B, DCTN4, ADPRS, TRIM16L, PDCD2, SPDEF, GFM2, FAF1, SCAP,
DHPS, ZNF747, KCNA10, GOLGA2P5, MTHFD1L, MTRFR, SNAI2, FAM89B, SGSM2, LRCH3, OGN, MYADML, WDR70, RMND5B, PKIG, RNH1, ALAS1, COPS6, ZDHHC18, TMEM44, PSMC1P4, HSPBP1, ACSBG2, DCHS2, GSDME,
PREB, GH2, CAMSAP3, CSTL1, TRAPPC1, RPUSD3, CD14, DDX42, SLC29A2, SIRAL1, RBBP5, CRHR2, HAGLR, STX5, ZNF628, TRIM10, RSPH6A, SOX15, MRPL41, PRSS50, USF1, DLST, FOXD1, PRM1, MTCH1,
BCL2L1, CAMLG, FAM201A, C8A, HES4, IFT27, ITIH1, MYL9, GALNS, MVD, HES7, UBE2G1, VCPKMT, GFOD3P, PKP1, VPS72, OSR1, OR8G2P, SPATA12, ZNF446, SCARA5, FLJ32154, NCK2, KLK9, LAMC3,
ENGASE, ZAR1, GJB3, ACAD8, USP19, PCAT4, WNT6, MECP2, PRB3, BBC3, GAL3ST3, PPT2, SDF4, SRM, SLC5A5, EHMT1, ZFYVE27, ZDHHC24, SREBF2, ENPP3, INS, VCP, RNF183, LCE6A, CKM,
HAND1, EXOSC4, UQCRC1, FOXI3, NUTM2E, SLC22A6, MAGEA5P, PYM1, DISP2, TMEM151A, BCKDK, BOLA1, CLPSL1, GTPBP6, NARF, WBP11, INTS4, OSCP1, LENG8, AP1G2, UNC5A, ZKSCAN3, NEURL1B, SETD3, KLHL21,
LRRC27, ST7-AS1, PSMD1, AKAP4, CLDN6, AMDHD2, BTN3A1, CNR2, C1orf226, ZNF787, CHRM4, AGAP2-AS1, SPINK4, GFRA4, CNPPD1, VPS25, SIX1, DEPDC7, TMEM86A, CSNK2B, ACTR3BP2, UFD1, EEF2, RPAP1, CCT7,
GPR12, PHF20, FBXL6, MYD88, TMEM53, NMUR2, CCDC12, MTERF1, ACTC1, MS4A6A, ZNF697, ALKBH5, ZNF688, HDAC10, S100A5, DRG1, DOCK7

Set: premotor cortex (area 6)
